# positive regulation of protein acetylation (GO:1901985)

Organism: Homo sapiens
Source: miEAA, GO Annotations mature

microRNAs (2):
hsa-miR-217-5p, hsa-miR-34a-5p
